# R2stR

Organism: Caenorhabditis elegans
Source: WormBase anatomy annotations

Post-embryonic cell of pedigree V6R.papapapp, male sensory rays, structural cell.

Genes expressed here (8):
- chn-1 (E3 ubiquitin-protein ligase CHIP): uncertain, WBPaper00006537
- eff-1 (Protein kinase domain-containing protein): uncertain, WBPaper00005122
- hsp-43 (SHSP domain-containing protein): uncertain, WBPaper00004387
- mab-7 (Protein male abnormal 7): WBPaper00031131
- ram-5 (ZP domain-containing protein): WBPaper00004197
- rcan-1 (Calcipressin-like protein): uncertain, WBPaper00005829
- sin-3 (Paired amphipathic helix protein sin-3): WBPaper00029394
- unc-130 (Forkhead box protein unc-130): WBPaper00004380

Genes expressed here: uncertain, WBPaper00013489 (13):
AH6.3, aptf-4, ceh-48, ces-2, cwp-1, cwp-2, cwp-3, cwp-4, egl-46, hlh-10, srw-140, tbb-4, twk-9

Identifier: WBbt:0004037
Synonyms: V6R.papapapp
Parent terms: is a post-embryonic cell; is a ray structural cell; part of ray 2 right
